Organism: Rattus norvegicus
Source: Alliance of Genome Resources disease annotations
Evidence codes: IEA electronic annotation

Associated genes (1):
- Get4 (guided entry of tail-anchored proteins factor 4): implicated via orthology, IEA based on GET4 (Hsa)

Disease: congenital disorder of glycosylation type IIy
A congenital disorder of glycosylation type II that is characterized by poor overall growth and global developmental delay with impaired intellectual development and that has material basis in compound heterozygous mutations in the GET4 gene on chromosome 7p22.
Identifier: DOID:0051052
Synonyms: CDG2Y; CDG IIy; CDGIIY
Parent terms: is a congenital disorder of glycosylation type II; is a autosomal recessive disease
